# NONMMUG009814

Organism: Mus musculus
Source: miEAA, NPInter mature

microRNAs (58):
mmu-miR-340-5p, mmu-miR-30b-5p, mmu-miR-1251-5p, mmu-miR-493-3p, mmu-miR-20a-5p, mmu-miR-497a-5p, mmu-miR-488-3p, mmu-miR-208a-3p, mmu-miR-151-3p, mmu-miR-499-5p, mmu-miR-146a-5p, mmu-miR-290a-5p, mmu-miR-24-3p, mmu-miR-6413, mmu-miR-30e-5p, mmu-miR-362-5p, mmu-miR-30d-5p, mmu-miR-10b-5p, mmu-miR-382-5p, mmu-miR-141-3p, mmu-miR-758-3p, mmu-miR-6361, mmu-miR-448-3p, mmu-miR-344d-3p, mmu-miR-320-3p,
mmu-miR-708-5p, mmu-miR-882, mmu-miR-28a-5p, mmu-miR-376c-3p, mmu-miR-384-3p, mmu-miR-543-3p, mmu-miR-146b-5p, mmu-miR-6410, mmu-miR-185-5p, mmu-miR-31-5p, mmu-miR-17-5p, mmu-miR-3473a, mmu-miR-6540-5p, mmu-miR-665-3p, mmu-miR-299a-5p, mmu-miR-339-5p, mmu-miR-329-3p, mmu-miR-5624-3p, mmu-miR-410-3p, mmu-miR-190a-5p, mmu-miR-6369, mmu-miR-378a-3p, mmu-miR-877-5p, mmu-miR-129-2-3p, mmu-miR-670-3p,
mmu-miR-344e-3p, mmu-miR-153-3p, mmu-miR-30a-5p, mmu-miR-200a-3p, mmu-miR-5124b, mmu-miR-10a-5p, mmu-miR-30c-5p, mmu-miR-299b-3p
